Organism: Gallus gallus
Source: Gene Ontology annotations
Aspect: biological process
Evidence codes: IEA electronic annotation

Genes annotated directly (1):
- PCSK9 (proprotein convertase subtilisin/kexin type 9): involved in, IEA

GO term: low-density lipoprotein particle receptor catabolic process
The chemical reactions and pathways resulting in the breakdown of a low-density lipoprotein particle receptor molecule, a macromolecule that undergoes combination with a hormone, neurotransmitter, drug or intracellular messenger to initiate a change in cell function.
Identifier: GO:0032802
Synonyms: LDL receptor breakdown; LDL receptor catabolic process; LDL receptor degradation; low-density lipoprotein receptor breakdown; low-density lipoprotein receptor catabolic process; low-density lipoprotein receptor catabolism
Parent terms: is a protein catabolic process; is a low-density lipoprotein receptor particle metabolic process; is a receptor catabolic process
